microRNA set: MAPKAPK5
Species: Homo sapiens
Database: miEAA, miRTarBase mature

microRNAs (176):
hsa-miR-106a-3p hsa-miR-106a-5p hsa-miR-106b-5p hsa-miR-10a-5p hsa-miR-10b-5p hsa-miR-122-5p hsa-miR-1228-5p hsa-miR-1272 hsa-miR-1273h-5p hsa-miR-128-3p hsa-miR-130a-3p hsa-miR-130b-3p hsa-miR-1322 hsa-miR-134-5p hsa-miR-149-3p hsa-miR-17-5p hsa-miR-1827 hsa-miR-186-3p hsa-miR-1910-3p hsa-miR-20a-5p hsa-miR-20b-5p hsa-miR-215-3p hsa-miR-216a-3p hsa-miR-24-3p hsa-miR-2467-3p
hsa-miR-25-5p hsa-miR-301a-3p hsa-miR-301b-3p hsa-miR-302a-3p hsa-miR-302b-3p hsa-miR-302c-3p hsa-miR-302d-3p hsa-miR-302e hsa-miR-30b-3p hsa-miR-30c-1-3p hsa-miR-30c-2-3p hsa-miR-3118 hsa-miR-3122 hsa-miR-3135b hsa-miR-3136-5p hsa-miR-3190-5p hsa-miR-3194-3p hsa-miR-335-5p hsa-miR-339-5p hsa-miR-3612 hsa-miR-3616-5p hsa-miR-3652 hsa-miR-3666 hsa-miR-3681-3p hsa-miR-3689a-3p
hsa-miR-3689b-3p hsa-miR-3689c hsa-miR-372-3p hsa-miR-373-3p hsa-miR-377-3p hsa-miR-377-5p hsa-miR-383-3p hsa-miR-3910 hsa-miR-3913-5p hsa-miR-3922-5p hsa-miR-3926 hsa-miR-3929 hsa-miR-3977 hsa-miR-4252 hsa-miR-4257 hsa-miR-4284 hsa-miR-4295 hsa-miR-4421 hsa-miR-4430 hsa-miR-4439 hsa-miR-4452 hsa-miR-4466 hsa-miR-4478 hsa-miR-4484 hsa-miR-4509
hsa-miR-450a-1-3p hsa-miR-4513 hsa-miR-4517 hsa-miR-454-3p hsa-miR-455-3p hsa-miR-4635 hsa-miR-4683 hsa-miR-4684-5p hsa-miR-4728-5p hsa-miR-4731-5p hsa-miR-4768-3p hsa-miR-4786-5p hsa-miR-4789-3p hsa-miR-4789-5p hsa-miR-4795-5p hsa-miR-485-5p hsa-miR-494-3p hsa-miR-500b-3p hsa-miR-504-3p hsa-miR-5089-5p hsa-miR-512-3p hsa-miR-519d-3p hsa-miR-520a-3p hsa-miR-520b-3p hsa-miR-520c-3p
hsa-miR-520d-3p hsa-miR-520e-3p hsa-miR-520g-3p hsa-miR-520h hsa-miR-526b-3p hsa-miR-541-3p hsa-miR-548a-3p hsa-miR-548ae-3p hsa-miR-548ah-3p hsa-miR-548aj-3p hsa-miR-548am-3p hsa-miR-548an hsa-miR-548aq-3p hsa-miR-548ar-3p hsa-miR-548av-3p hsa-miR-548az-3p hsa-miR-548e-3p hsa-miR-548f-3p hsa-miR-548j-3p hsa-miR-548s hsa-miR-548x-3p hsa-miR-5589-5p hsa-miR-5691 hsa-miR-5693 hsa-miR-5699-3p
hsa-miR-573 hsa-miR-593-3p hsa-miR-602 hsa-miR-6086 hsa-miR-6089 hsa-miR-6134 hsa-miR-615-3p hsa-miR-619-5p hsa-miR-6499-3p hsa-miR-650 hsa-miR-6506-5p hsa-miR-6511a-5p hsa-miR-6513-5p hsa-miR-6516-5p hsa-miR-653-3p hsa-miR-653-5p hsa-miR-654-5p hsa-miR-658 hsa-miR-665 hsa-miR-6732-3p hsa-miR-675-5p hsa-miR-6768-3p hsa-miR-6771-3p hsa-miR-6773-3p hsa-miR-6779-5p
hsa-miR-6780a-5p hsa-miR-6785-5p hsa-miR-6788-5p hsa-miR-6799-5p hsa-miR-6805-3p hsa-miR-6807-5p hsa-miR-6814-5p hsa-miR-6818-3p hsa-miR-6849-3p hsa-miR-6855-3p hsa-miR-6857-3p hsa-miR-6879-3p hsa-miR-6883-5p hsa-miR-6884-5p hsa-miR-6888-5p hsa-miR-6895-3p hsa-miR-7106-5p hsa-miR-7160-5p hsa-miR-7162-3p hsa-miR-769-5p hsa-miR-7846-3p hsa-miR-7854-3p hsa-miR-7977 hsa-miR-8485 hsa-miR-887-5p
hsa-miR-93-5p
